microRNA set: ATP1A4
Species: Homo sapiens
Database: miEAA, NPInter mature

microRNAs (6):
hsa-miR-412-3p, hsa-miR-323b-3p, hsa-miR-650, hsa-miR-214-3p, hsa-miR-761, hsa-miR-937-3p
